Organism: Arabidopsis thaliana
Source: Gene Ontology annotations
Aspect: molecular function
Evidence codes: IBA biological aspect of ancestor; IEA electronic annotation

Genes annotated directly (2):
- FAH2: enables, IEA; IBA
- FAH1: enables, IEA; IBA

GO term: fatty acid 2-hydroxylase activity
Catalysis of the hydroxylation of the C-2 position in a fatty acid. The 2-hydroxylation may occur on free fatty acids or within the fatty acyl chain of a sphingolipid.
Identifier: GO:0080132
Synonyms: fatty acid alpha-hydroxylase activity
Parent terms: is a oxidoreductase activity, acting on paired donors, with incorporation or reduction of molecular oxygen, another compound as one donor, and incorporation of one atom of oxygen
Child terms with annotated genes: dihydroceramide fatty acyl 2-hydroxylase activity (2)
